Organism: Homo sapiens
Source: KEA3, PhosphoNetworks.rawKSI library
Content: substrates found on protein microarrays (PhosphoNetworks)

Substrates (143):
IKZF2, NCBP2, ASAP3, SFMBT1, PSMC3, HMGA1, TRIM28, MYL12B, NFATC4, UBXN1, C22orf31, SALL2, KHDRBS3, SLC4A1AP, PUM1, CCM2, RPA2, GADD45A, MEIS2, DDX4, ZNF396, RNF141, CIAO1, ZSCAN21, XPA,
DDX42, PPP2R5D, KHNYN, ZNF471, SOX9, GMEB1, ACAP2, MYRF, PAGE4, PMS2P3, CSRP3, PNMA1, ERI1, ALKBH1, OLIG3, SRPK1, SNAPC5, PBX2, KLHL13, TFAP2C, MAGEA12, LYAR, TBC1D22A, CDK2AP1, LUZP1,
HIF1AN, EIF4H, SNRNP70, CEP43, BTBD1, MLX, UTP18, EED, TIPIN, SRSF6, POP7, CBL, KHDRBS2, CHIC2, JAZF1, SNF8, IRF6, MDM4, AFF4, RXRA, BUB3, DPPA2, TEAD3, NFYB, PRPF8,
SPACA9, LARP1B, EIF4B, ZSCAN20, PPIE, HSFY1, PPP1R13L, CDK9, LHFPL6, FBP1, FOXN3, HDAC8, PHLDA2, ZNF496, SAP30BP, MATR3, TRIP10, NEUROD1, NFATC3, VHL, FOXP2, TRAT1, MED7, RNASEH2C, ZNF414,
EXOSC7, NACC2, ZRANB2, ANKS1A, ZMAT2, PER1, KLHL3, GPBP1L1, RBM17, RCHY1, CTTN, RPS20, SRSF1, TOX, ETV7, PMF1, SRSF2, RNH1, GLRX2, FOXP3, EZH1, CCDC25, TCEAL6, WDR45B, PHACTR3,
ATF6, HLCS, ETS1, ASPSCR1, NOL3, BARX1, UPK3A, USF2, ASF1B, VAMP4, ABI2, NXF3, ZSCAN18, MAGEA6, ZNF765, YAF2, CRY1, NFIA

Kinase: CLK1 (CDC like kinase 1)
